Disease: spermatogenic failure 90
Species: Rattus norvegicus
Database: Rat Genome Database disease ontology annotations
Description: A spermatogenic failure characterized by asthenozoospermia that has material basis in homozygous or compound heterozygous mutation in the ARMC12 gene on chromosome 6p21.31.
Identifier: DOID:0070589
Synonyms: SPGF90
Parent terms: is a autosomal recessive disease; is a spermatogenic failure
Evidence codes: ISO sequence orthology

Genes annotated directly (1):
- Armc12 (armadillo repeat containing 12): ISO from ClinVar; ISO from OMIM
